# Rhoc

Organism: Rattus norvegicus
Source: miEAA, miRTarBase mature

microRNAs (2):
- rno-miR-10b-5p
- rno-miR-138-5p
